Kinase: TSSK2 (testis specific serine kinase 2)
Species: Homo sapiens
Database: KEA3, prePPI library
Content: binding partners predicted by PrePPI

Interacting proteins (319):
AAK1, ABL2, ACVR1B, AJAP1, AKT1, AKT2, AKT3, ALK, AMHR2, ANKRD24, APP, ASB10, ASB15, ASB16, ASPG, ASZ1, ATM, AURKA, AURKC, BCL2L1, BMPR1B, BMX, BOLL, BRSK1, BRSK2,
BUB1B, CAMK1, CAMK1D, CAMK2A, CAMK2B, CAMKK1, CAMKK2, CAMKV, CATSPERG, CCIN, CCNA1, CCNB1, CCND1, CCND2, CCND3, CCNE1, CCNO, CCNP, CDC42BPA, CDC42BPG, CDK1, CDK15, CDK2, CDK4, CDK5,
CDK5R1, CDK5R2, CDK9, CDKL2, CDKL3, CDKL5, CHEK1, CIMAP1A, CNTD1, CSNK1A1L, CSNK1D, CSNK1E, CSNK2A1, DAPK1, DAPK2, DAPK3, DCLK1, DCLK2, DMPK, DMRTB1, DYRK1A, DYRK1B, DYRK3, EFCAB6, EGFR,
EPHA1, EPHA10, EPHA5, EPHA6, EPHA8, EPHB6, ERN2, ESR1, GGN, GJA10, GRK1, GRK2, GRK4, GRK5, GRK7, GSK3A, GSK3B, GUCY2D, GUCY2F, H1-1, H1-7, H2AX, H3-4, HIPK1, HIPK2,
HIPK3, HIPK4, HNRNPA2B1, HSP90AA1, HSP90AB1, HSPA1L, HSPA2, IKBKE, ILK, IRAK1, ITK, KALRN, KIT, KLHL10, KSR1, KSR2, LATS1, LATS2, LIMK1, LMNA, LRRK1, MAK, MAP2K2, MAP2K3, MAP2K5,
MAP2K6, MAP2K7, MAP3K10, MAP3K11, MAP3K12, MAP3K14, MAP3K19, MAP3K2, MAP3K3, MAP3K4, MAP3K5, MAP3K6, MAP3K8, MAP4K1, MAP4K2, MAPK1, MAPK11, MAPK12, MAPK15, MAPK3, MAPK4, MAPK6, MAPK8IP3, MARK2, MARK3,
MARK4, MAST1, MAST2, MAST3, MAST4, MASTL, MATK, MINK1, MKNK1, MKNK2, MOS, MYLK, MYLK2, MYLK3, MYO3B, NEK10, NEK11, NEK2, NEK3, NEK4, NEK6, NEK8, NEK9, NIM1K, NKD2,
NOBOX, NOTCH1, NPAS4, NRK, OBSCN, ODF1, ODF4, OXSR1, PAK1, PAK2, PAK4, PAK5, PAK6, PDPK1, PDPK2P, PEAK1, PEBP1, PFKFB1, PHIP, PHKG1, PHKG2, PIK3R4, PIM1, PIWIL2, PKM,
PKMYT1, PKN1, PKN3, PLK1, PLK3, PLK4, PLK5, PLS3, PNCK, PPP1R27, PRDM12, PRKAA1, PRKAA2, PRKACA, PRKACB, PRKACG, PRKAR1B, PRKAR2A, PRKCA, PRKCB, PRKCD, PRKCE, PRKCG, PRKCI, PRKCQ,
PRKCZ, PRKD1, PRKD2, PRKD3, PRKG1, PRKG2, PRM3, PRR30, PSKH1, PSKH2, PTK2B, PTK6, RAD23B, RNF151, ROCK1, ROS1, RPS6KA1, RPS6KA2, RPS6KA4, RPS6KA6, RPS6KB1, RPS6KB2, RPS6KL1, SBK2, SCYL1,
SCYL2, SFN, SGK3, SIPA1L1, SIRT1, SKIC2, SMURF1, SNRK, SOCS1, SOX3, SPATA19, SPATA3, SPEG, SPEM1, SPMAP2, SPTAN1, SRC, SRMS, SRPK2, SRRT, STAT3, STK11, STK25, STK3, STK32A,
STK32B, STK32C, STK33, STK35, STK4, STK40, STKLD1, TAOK1, TAOK2, TBATA, TCP11, TDRD6, TEC, TESK1, TESK2, TFG, TGFBR1, TGFBR2, TLK1, TLK2, TNK1, TNK2, TNKS, TNP1, TRIB1,
TRIB2, TRIB3, TRIO, TSKS, TSSK1B, TSSK2, TSSK3, TSSK4, TSSK6, TTBK1, ULK1, ULK2, ULK4, USH1G, WNK2, WNK4, YBX2, YWHAE, ZC3H15
